# protein neddylation

Organism: Drosophila melanogaster
Source: Gene Ontology annotations
Aspect: biological process
Evidence codes: IBA biological aspect of ancestor; IDA direct assay; IEA electronic annotation; IMP mutant phenotype; ISS sequence or structural similarity

Covalent attachment of the ubiquitin-like protein NEDD8 (RUB1) to another protein.

Genes annotated directly (5):
- Nedd8 (Nedd8 ubiquitin like modifier): involved in, IMP PMID:18493598; IBA
- Uba3 (Ubiquitin-like activating enzyme 3): involved in, IDA PMID:21931660; IEA; IBA
- UbcE2M (NEDD8-conjugating enzyme UbcE2M): involved in, IDA PMID:21931660; ISS; IBA; IEA
- APP-BP1 (beta-Amyloid precursor protein binding protein 1): involved in, IMP PMID:16628230; IDA PMID:21931660; IEA; ISS; 1 more
- Diap1 (Death-associated inhibitor of apoptosis 1): involved in, IDA PMID:21145488

Genes annotated directly: involved in, ISS (4):
- Roc1a (Regulator of cullins 1a)
- Roc1b (Regulator of cullins 1b)
- Roc2 (Regulator of cullins 2)
- SCCRO (Squamous cell carcinoma-related oncogene)

Identifier: GO:0045116
Synonyms: RUB1-protein conjugation
Parent terms: is a protein modification by small protein conjugation
